# retinal disease

Organism: Homo sapiens
Source: Alliance of Genome Resources disease annotations
Further genes annotated only to more specific terms: 533
Evidence codes: IAGP association of genotype and phenotype; IDA direct assay; IEA electronic annotation; IEP expression pattern

An eye disease that is located in the retina.

Associated genes (62):
- APAF1 (apoptotic peptidase activating factor 1): implicated via orthology, IEA based on Apaf1 (Rno)
- APOE (apolipoprotein E): implicated, IAGP PMID:17562993
- AQP4 (aquaporin 4): marker via orthology, IEA based on Aqp4 (Rno)
- BAD (BCL2 associated agonist of cell death): implicated via orthology, IEA based on Bad (Rno)
- BAX (BCL2 associated X, apoptosis regulator): marker via orthology, IEA based on Bax (Rno)
- BCL2 (BCL2 apoptosis regulator): implicated via orthology, IEA based on Bcl2 (Rno)
- BCL2L1 (BCL2 like 1): marker via orthology, IEA based on Bcl2l1 (Rno)
- BDNF (brain derived neurotrophic factor): implicated, IDA PMID:10549664
- CASP3 (caspase 3): marker via orthology, IEA based on Casp3 (Rno)
- CASP7 (caspase 7): marker via orthology, IEA based on Casp7 (Rno)
- CAT (catalase): marker via orthology, IEA based on Cat (Rno)
- CCL2 (C-C motif chemokine ligand 2): implicated via orthology, IEA based on Ccl2 (Rno)
- CEPT1 (choline/ethanolamine phosphotransferase 1): implicated via orthology, IEA based on bbc (Dme)
- CHPT1 (choline phosphotransferase 1): implicated via orthology, IEA based on bbc (Dme)
- CLU (clusterin): marker via orthology, IEA based on Clu (Rno)
- CNTF (ciliary neurotrophic factor): implicated via orthology, IEA based on Cntf (Rno)
- CRB1 (crumbs cell polarity complex component 1): implicated via orthology, IEA based on crb (Dme)
- CRB2 (crumbs cell polarity complex component 2): implicated via orthology, IEA based on crb (Dme)
- DUSP1 (dual specificity phosphatase 1): implicated via orthology, IEA based on Dusp1 (Rno)
- EPHA2 (EPH receptor A2): implicated via orthology, IEA based on Epha2 (Rno)
- FGF2 (fibroblast growth factor 2): marker via orthology, IEA based on Fgf2 (Rno) | implicated, IDA PMID:14975212; IDA PMID:8125754
- FXN (frataxin): implicated, IDA PMID:27537261
- GFAP (glial fibrillary acidic protein): marker via orthology, IEA based on Gfap (Rno)
- GLUL (glutamate-ammonia ligase): marker via orthology, IEA based on Glul (Rno)
- GRK1 (G protein-coupled receptor kinase 1): marker via orthology, IEA based on Grk1 (Rno)
- HGF (hepatocyte growth factor): implicated, IDA PMID:11818401 | marker via orthology, IEA based on Hgf (Rno)
- HMGB1 (high mobility group box 1): implicated via orthology, IEA based on Hmgb1 (Rno)
- HMOX1 (heme oxygenase 1): marker via orthology, IEA based on Hmox1 (Rno)
- HSPB1 (heat shock protein family B (small) member 1): implicated via orthology, IEA based on Hspb1 (Rno)
- ICAM1 (intercellular adhesion molecule 1): implicated via orthology, IEA based on Icam1 (Rno)
- IL10 (interleukin 10): marker, IEP PMID:21273540
- IL18 (interleukin 18): marker, IEP PMID:17562991
- IL1A (interleukin 1 alpha): marker via orthology, IEA based on Il1a (Rno)
- IL1B (interleukin 1 beta): marker via orthology, IEA based on Il1b (Rno)
- IL6 (interleukin 6): marker via orthology, IEA based on Il6 (Rno)
- KCNJ10 (potassium inwardly rectifying channel subfamily J member 10): marker via orthology, IEA based on Kcnj10 (Rno)
- LPAR1 (lysophosphatidic acid receptor 1): marker via orthology, IEA based on Lpar1 (Rno)
- LRP1 (LDL receptor related protein 1): marker via orthology, IEA based on Lrp1 (Rno)
- MAP2K3 (mitogen-activated protein kinase kinase 3): implicated via orthology, IEA based on Map2k3 (Rno)
- MAP2K4 (mitogen-activated protein kinase kinase 4): marker via orthology, IEA based on Map2k4 (Rno)
- NOS3 (nitric oxide synthase 3): implicated via orthology, IEA based on Nos3 (Rno)
- OPA1 (OPA1 mitochondrial dynamin like GTPase): marker via orthology, IEA based on Opa1 (Rno)
- OPN4 (opsin 4): implicated via orthology, IEA based on ninaE (Dme)
- PISD (phosphatidylserine decarboxylase): implicated via orthology, IEA based on Pisd (Dme)
- PLCB4 (phospholipase C beta 4): implicated via orthology, IEA based on norpA (Dme)
- PPT1 (palmitoyl-protein thioesterase 1): implicated via orthology, IEA based on Ppt1 (Dme)
- PRPH2 (peripherin 2): marker via orthology, IEA based on Prph2 (Rno)
- PTGER1 (prostaglandin E receptor 1): marker via orthology, IEA based on Ptger1 (Rno)
- PTGER2 (prostaglandin E receptor 2): implicated via orthology, IEA based on Ptger2 (Rno)
- PTGER3 (prostaglandin E receptor 3): marker via orthology, IEA based on Ptger3 (Rno)
- PTGER4 (prostaglandin E receptor 4): marker via orthology, IEA based on Ptger4 (Rno)
- REN (renin): implicated via orthology, IEA based on Ren (Rno)
- RNF2 (ring finger protein 2): marker via orthology, IEA based on Rnf2 (Rno)
- SERPINE1 (serpin family E member 1): marker, IEP PMID:10218712; IEP PMID:24446892
- SERPINF1 (serpin family F member 1): marker, IEP PMID:12957143 | implicated, IDA PMID:11867604; IDA PMID:16822505
- SOD2 (superoxide dismutase 2): implicated, IDA PMID:22240151 | marker via orthology, IEA based on Sod2 (Rno)
- STAT3 (signal transducer and activator of transcription 3): implicated via orthology, IEA based on Stat3 (Rno)
- THY1 (Thy-1 cell surface antigen): marker via orthology, IEA based on Thy1 (Rno)
- TNF (tumor necrosis factor): implicated via orthology, IEA based on Tnf (Rno)
- UCHL1 (ubiquitin C-terminal hydrolase L1): marker via orthology, IEA based on Uchl1 (Rno)
- VEGFA (vascular endothelial growth factor A): implicated via orthology, IEA based on Vegfa (Rno)
- XDH (xanthine dehydrogenase): implicated via orthology, IEA based on Xdh (Rno)

Identifier: DOID:5679
Synonyms: retinal diseases; RETINAL DISORDER; RETINAL DISORDERS
Parent terms: is a eye disease
Child terms with annotated genes: bradyopsia (2); Aland Island eye disease (1); bestrophinopathy (1); Bietti crystalline corneoretinal dystrophy (1); cone dystrophy (4); foveal hypoplasia 1 (1); foveal hypoplasia 2 (1); retinal dystrophy with leukodystrophy (1); retinal arterial tortuosity (1); retinal vasculopathy with cerebral leukodystrophy (1); distal arthrogryposis type 5 (2); familial benign fleck retina (1); fundus albipunctatus (5); hypertensive retinopathy (1); retinopathy of prematurity (33); Leber congenital amaurosis (39); retinal vascular disease (181); retinitis (13); retinal detachment (19); retinal edema (13); retinal degeneration (359); night blindness (18); Retinal Hemorrhage (1); Microcephaly and Chorioretinopathy (3); Retinal Neoplasms (9); Retinal Dysplasia (1); neovascular inflammatory vitreoretinopathy (15)
